# TMEM136

Organism: Homo sapiens
Source: miEAA, miRTarBase mature

microRNAs (41):
- hsa-let-7a-2-3p
- hsa-let-7g-3p
- hsa-miR-122-5p
- hsa-miR-125a-5p
- hsa-miR-125b-5p
- hsa-miR-142-3p
- hsa-miR-146a-5p
- hsa-miR-146b-5p
- hsa-miR-155-5p
- hsa-miR-183-3p
- hsa-miR-192-5p
- hsa-miR-3065-5p
- hsa-miR-3120-3p
- hsa-miR-3124-3p
- hsa-miR-3160-3p
- hsa-miR-3529-3p
- hsa-miR-371a-5p
- hsa-miR-371b-5p
- hsa-miR-372-5p
- hsa-miR-373-5p
- hsa-miR-4251
- hsa-miR-4319
- hsa-miR-4324
- hsa-miR-4452
- hsa-miR-4635
- hsa-miR-4693-3p
- hsa-miR-4769-3p
- hsa-miR-5007-5p
- hsa-miR-548av-3p
- hsa-miR-548g-3p
- hsa-miR-5700
- hsa-miR-589-5p
- hsa-miR-616-5p
- hsa-miR-6779-3p
- hsa-miR-6817-5p
- hsa-miR-6888-5p
- hsa-miR-7153-5p
- hsa-miR-7976
- hsa-miR-8055
- hsa-miR-922
- hsa-miR-924
